pax
Homo sapiens, Harmonizome dataset GeneRIF Biological Term Annotations

Set type: biological term
Association: gene-biological term associations from literature-supported statements describing functions of genes
Measurement: association by literature curation

Genes (12):
SLC6A4, FOXO1, HTR1A, TP53, PAX7, PCNA, PAX6, PAX5, PAX2, PAX9, NKX2-1, PAX8
